# galactosylceramide metabolic process

Organism: Sus scrofa
Source: Gene Ontology annotations
Aspect: biological process
Evidence codes: IEA electronic annotation

The chemical reactions and pathways involving galactosylceramides, any compound formed by the replacement of the glycosidic hydroxyl group of a cyclic form of galactose by a ceramide group.

Genes annotated directly (1):
- GAL3ST1 (galactose-3-O-sulfotransferase 1): involved in, IEA

Further genes annotated to more specific terms (2):
FA2H, GALC

Identifier: GO:0006681
Synonyms: galactosylceramide metabolism
Parent terms: is a glycosylceramide metabolic process; is a galactolipid metabolic process
Child terms with annotated genes: galactosylceramide biosynthetic process (2); galactosylceramide catabolic process (1)
